# Circulating monocytes and cardiac macrophages in diastolic dysfunction

Organism: Mus musculus
Source: miEAA, miRPathDB WikiPathways mature

microRNAs (2):
- mmu-miR-27a-3p
- mmu-miR-33-5p
